GO term: cGMP metabolic process
Species: Rattus norvegicus
Database: Gene Ontology annotations
Description: The chemical reactions and pathways involving cyclic GMP, guanosine 3',5'-phosphate.
Identifier: GO:0046068
Synonyms: cGMP metabolism
Parent terms: is a purine ribonucleotide metabolic process; is a cyclic purine nucleotide metabolic process
Child terms with annotated genes: cGMP biosynthetic process (15); cGMP catabolic process (6)
Aspect: biological process
Evidence codes: IDA direct assay; IEA electronic annotation; ISO sequence orthology; ISS sequence or structural similarity

Genes annotated directly (12):
- Adnp (activity-dependent neuroprotector homeobox): involved in, IDA PMID:11438390
- Atp2b2 (ATPase plasma membrane Ca2+ transporting 2): acts upstream of or within, ISO
- Guca2b (guanylate cyclase activator 2B): involved in, IDA PMID:9094754
- Gucy2e (guanylate cyclase 2E): involved in, IDA PMID:9153227
- Gucy2f (guanylate cyclase 2F): involved in, IDA PMID:9153227
- Nppa (natriuretic peptide A): involved in, IDA PMID:7552344
- Nppb (natriuretic peptide B): involved in, IDA PMID:7552344
- Npr2 (natriuretic peptide receptor 2): involved in, ISO
- Pde5a (phosphodiesterase 5A): acts upstream of or within, ISO
- Pde9a (phosphodiesterase 9A): involved in, ISS; IEA; ISO
- Rora (RAR-related orphan receptor A): acts upstream of or within, ISO
- Rundc3a (RUN domain containing 3A): involved in, IDA PMID:11071862

Further genes annotated to more specific terms (14):
Gucy1a1, Gucy2c, Pde10a, Ednrb, Pde1a, Gucy1b2, Gucy2g, Gucy2d, Npr1, Gucy1a2, Nppc, Gucy1b1, Gnat1, Pde2a
